Organism: Mus musculus
Source: miEAA, miRTarBase mature

microRNAs (6):
mmu-miR-883b-3p, mmu-miR-24-3p, mmu-miR-1195, mmu-miR-883a-3p, mmu-miR-3106-5p, mmu-miR-3089-5p

microRNA set: Pnoc
